GO term: dCDP biosynthetic process
Species: Nakaseomyces glabratus CBS 138
Database: Gene Ontology annotations
Description: The chemical reactions and pathways resulting in the formation of dCDP, deoxycytidine 5'-diphosphate.
Identifier: GO:0006240
Synonyms: dCDP anabolism; dCDP biosynthesis; dCDP formation; dCDP synthesis
Parent terms: is a deoxyribonucleoside diphosphate biosynthetic process; is a pyrimidine deoxyribonucleoside diphosphate biosynthetic process; is a pyrimidine deoxyribonucleotide biosynthetic process; is a dCDP metabolic process
Aspect: biological process
Evidence codes: IEA electronic annotation

Genes annotated directly (2):
- CAGL0D03432g: acts upstream of or within, IEA
- CAGL0J03146g: acts upstream of or within, IEA
